Pathway: Proteoglycan biosynthesis
Species: Homo sapiens
Database: EHMN, ConsensusPathDB

Genes (30):
COPE, CHSY3, B3GAT1, CHPF2, CHST12, B3GAT2, CHST7, CHSY1, XYLT2, COPG2, CSGALNACT2, COPB1, EXT2, B3GAT3, CHST3, CSGALNACT1, COPA, COPG1, SLC35B4, CHST13, COPB2, DSE, ARCN1, B4GALT7, XYLT1,
B3GALT6, EXT1, CHST11, CHPF, EXTL2
